Phenotype: Retinal arteriolar macroaneurysms
Species: Homo sapiens
Database: Human Phenotype Ontology gene annotations
Description: Acquired focal dilatations of branches of the retinal artery, usually second-order retinal arterioles, that range in size from 100 to 200 micrometers in diameter. Macroaneurysms are generally located at the temporal retina and may be hemorrhagic or exudative.
Identifier: HP:0025355
Parent terms: is a Abnormal retinal arterial/arteriolar morphology

Genes with this phenotype in their diseases (1):
- IGFBP7 (insulin like growth factor binding protein 7): familial retinal arterial macroaneurysm (OMIM:614224, 22/22)
